Organism: Mus musculus
Source: miEAA, miRTarBase mature

microRNAs (17):
- mmu-miR-1198-5p
- mmu-miR-129-5p
- mmu-miR-1839-5p
- mmu-miR-196a-5p
- mmu-miR-196b-5p
- mmu-miR-1b-5p
- mmu-miR-297b-3p
- mmu-miR-3074-2-3p
- mmu-miR-466a-3p
- mmu-miR-466b-3p
- mmu-miR-466c-3p
- mmu-miR-466d-3p
- mmu-miR-466e-3p
- mmu-miR-466m-3p
- mmu-miR-466o-3p
- mmu-miR-466p-3p
- mmu-miR-467g

microRNA set: Lrrc75b
